# thymine catabolic process

Organism: Drosophila melanogaster
Source: Gene Ontology annotations
Aspect: biological process
Evidence codes: IBA biological aspect of ancestor; ISS sequence or structural similarity

The chemical reactions and pathways resulting in the breakdown of thymine, 5-methyluracil, one of the two major pyrimidine bases present (as thymidine) in DNA but not found in RNA other than (as ribothymidine) in transfer RNA, where it is a minor base.

Genes annotated directly (2):
- su(r) (suppressor of rudimentary): involved in, IBA
- CG17896 (uncharacterized protein): involved in, ISS; IBA

Identifier: GO:0006210
Synonyms: thymine breakdown; thymine catabolism; thymine degradation
Parent terms: is a pyrimidine nucleobase catabolic process; is a thymine metabolic process
